Neuron, Hypothalamus
Mus musculus, CellMarker 2.0

Cell Ontology: CL:0002326
Papers: Genetic mapping of etiologic brain cell types for obesity. eLife 2020 (PMID 32955435) | Cross-species analysis defines the conservation of anatomically segregated VMH neuron populations. eLife 2021 (PMID 34018926) | Control of neurogenic competence in mammalian hypothalamic tanycytes. Science advances 2021 (PMID 34049878) | Identification of novel GPCR partners of the central melanocortin signaling. Molecular metabolism 2021 (PMID 34400348) | Single-cell transcriptomics of the ventral posterolateral nucleus-enriched thalamic regions from HSV-9-infected mice reveal a novel microglia/microglia-like transcriptional response. Journal of neuroinflammation 2022 (PMID 35387656)
Tissue: Hypothalamus
Condition: normal

Marker genes (18):
- Gpr37l1 (G protein-coupled receptor 37-like 1): experiment (PMID 35387656)
- Pmch (pro-melanin-concentrating hormone): experiment (PMID 34049878)
- Agrp (agouti related neuropeptide): review (PMID 32955435)
- Nr5a1 (nuclear receptor subfamily 5, group A, member 1): experiment (PMID 34018926, 34049878)
- Ptprz1 (protein tyrosine phosphatase receptor type Z, polypeptide 1): experiment (PMID 35387656)
- Ntsr28: experiment (PMID 35387656)
- Snap25 (synaptosomal-associated protein 25): experiment (PMID 34400348)
- Npy (neuropeptide Y): experiment (PMID 34049878)
- Oxt (oxytocin): experiment (PMID 34049878)
- Syp (synaptophysin): experiment (PMID 34400348)
- Rbfox3 (RNA binding protein, fox-1 homolog (C. elegans) 3): reported as NeuN; experiment (PMID 34049878)
- Crh (corticotropin releasing hormone): experiment (PMID 34049878)
- Hcrt (hypocretin): experiment (PMID 34049878)
- Tubb3 (tubulin, beta 3 class III): experiment (PMID 34400348)
- Vip (vasoactive intestinal polypeptide): experiment (PMID 34049878)
- Avp (arginine vasopressin): experiment (PMID 34049878)
- Cnr1 (cannabinoid receptor 1): experiment (PMID 34049878)
- Elavl2 (ELAV like RNA binding protein 2): experiment (PMID 34400348)
